Organism: Xenopus laevis
Source: Alliance of Genome Resources disease annotations
Evidence codes: IEA electronic annotation

Associated genes (2):
- cxcl8a.L (C-X-C motif chemokine ligand 8a gene 1 L homeolog): marker via orthology, IEA based on CXCL8 (Hsa)
- cxcl8a.S (C-X-C motif chemokine ligand 8a gene 1 S homeolog): marker via orthology, IEA based on CXCL8 (Hsa)

Disease: chikungunya
A viral infectious disease that results in infection located in joint, has material basis in Chikungunya virus (Alphavirus chikungunya), which is transmitted by Aedes mosquito bite. The infection has symptom fever, has symptom arthralgia, and has symptom maculopapular rash.
Identifier: DOID:0050012
Synonyms: chikungunya fever; Chikungunya Virus Infection; Chikungunya Virus Infections
Parent terms: is a Alphavirus Infections
